Organism: Danio rerio
Source: Alliance of Genome Resources curated wild-type expression
Aspect: zebrafish anatomy

Genes expressed here (68):
- ywhag1 (3-monooxygenase/tryptophan 5-monooxygenase activation protein, gamma polypeptide 1): (Pharyngula:Prim-25, RNA in situ); (Pharyngula:Prim-15, RNA in situ)
- pitx3 (paired-like homeodomain 3): (Hatching:Long-pec, RNA in situ) PMID:15728669; (Larval:Protruding-mouth, RNA in situ) PMID:15728669
- wnt8b (wingless-type MMTV integration site family, member 8b): (Segmentation:14-19 somites, RNA in situ) PMID:7600994; (Pharyngula:Prim-5, RNA in situ) PMID:21533047
- cdh10a (cadherin 10, type 2a (T2-cadherin)): (Pharyngula:Prim-15, RNA in situ) PMID:16488669
- her8a (hairy-related 8a): (Segmentation:10-13 somites, RNA in situ) PMID:21586122
- auts2a (activator of transcription and developmental regulator AUTS2 a): (Segmentation:10-13 somites, RNA in situ) PMID:28626003
- chrna6 (cholinergic receptor, nicotinic, alpha 6): (Pharyngula:Prim-5, RNA in situ) PMID:19301390
- emilin1a (elastin microfibril interfacer 1a): (Segmentation:14-19 somites, RNA in situ) PMID:18095348
- sb:cb11 (sb:cb11): (Segmentation:14-19 somites, RNA in situ)
- efnb2a (ephrin B2a): (Segmentation:10-13 somites, RNA in situ) PMID:16611693; (Segmentation:10-13 somites, RNA in situ) PMID:19152797
- htr1aa (5-hydroxytryptamine receptor 1A a): (Larval:Protruding-mouth, RNA in situ) PMID:18839395
- nr2f2 (nuclear receptor subfamily 2, group F, member 2): (Segmentation:14-19 somites, RNA in situ) PMID:29945667; (Segmentation:10-13 somites, RNA in situ) PMID:22836912
- sema3fa (sema domain, immunoglobulin domain (Ig), short basic domain, secreted, (semaphorin) 3Fa): (Pharyngula:Prim-5, RNA in situ) PMID:37283310
- pax3a (paired box 3a): (Pharyngula:Prim-5, RNA in situ) PMID:18417109
- olig3 (oligodendrocyte transcription factor 3): (Segmentation:10-13 somites, RNA in situ) PMID:19425111
- ptf1a (pancreas associated transcription factor 1a): (Pharyngula:Prim-5, RNA in situ) PMID:19732764; (Segmentation:20-25 somites, RNA in situ) PMID:32012186
- wwtr1 (WW domain containing transcription regulator 1): (Segmentation:14-19 somites, immunohistochemistry) PMID:31502954
- fgfr4 (fibroblast growth factor receptor 4): (Pharyngula:Prim-5, RNA in situ) PMID:23850987; (Pharyngula:Prim-5, RNA in situ) PMID:14516681; 4 more
- ryr2a (ryanodine receptor 2a (cardiac)): (Hatching:Long-pec, RNA in situ) PMID:22168922
- pax2a (paired box 2a): (Pharyngula:Prim-25, RNA in situ) PMID:1811936
- ucn1 (urocortin 1): (Larval:Protruding-mouth, RNA in situ) PMID:20533356; (Hatching:Long-pec, RNA in situ) PMID:20533356; 3 more
- pou3f1 (POU class 3 homeobox 1): (Segmentation:10-13 somites, RNA in situ) PMID:8674416
- en2b (engrailed homeobox 2b): (Pharyngula:Prim-15, RNA in situ) PMID:1363539; (Segmentation:26+ somites, RNA in situ) PMID:24183937
- syn2a (synapsin IIa): (Pharyngula:Prim-15, RNA in situ) PMID:25239370
- irx2a (iroquois homeobox 2a): (Segmentation:14-19 somites, RNA in situ) PMID:16217788; (Segmentation:20-25 somites, RNA in situ) PMID:16611693
- egfl6 (EGF like domain multiple 6): (Segmentation:14-19 somites, RNA in situ)
- rfng (RFNG O-fucosylpeptide 3-beta-N-acetylglucosaminyltransferase): (Segmentation:20-25 somites, RNA in situ) PMID:31502954
- ptp4a1 (protein tyrosine phosphatase 4A1): (Pharyngula:Prim-5, RNA in situ) PMID:23641863
- etv4 (ETS variant transcription factor 4): (Segmentation:10-13 somites, RNA in situ) PMID:9671318
- drd2b (dopamine receptor D2b): (Pharyngula:Prim-25, RNA in situ) PMID:15188433
- atoh1c (atonal bHLH transcription factor 1c): (Hatching:Long-pec, RNA in situ) PMID:29548943
- prdm13 (PR domain containing 13): (Hatching:Long-pec, RNA in situ) PMID:35390279
- atoh1b (atonal bHLH transcription factor 1b): (Hatching:Long-pec, RNA in situ) PMID:29548943; (Pharyngula:Prim-15, RNA in situ) PMID:16611693
- fgfr3 (fibroblast growth factor receptor 3): (Pharyngula:Prim-5, RNA in situ) PMID:32641982; (Pharyngula:Prim-5, RNA in situ) PMID:14516681; 3 more
- hes1 (hes family bHLH transcription factor 1): (Segmentation:14-19 somites, RNA in situ) PMID:40228713
- fgf8a (fibroblast growth factor 8a): (Segmentation:10-13 somites, RNA in situ) PMID:16961592
- vgll4a (vestigial-like family member 4a): (Hatching:Long-pec, RNA in situ) PMID:29454044
- met (MET proto-oncogene, receptor tyrosine kinase): (Pharyngula:Prim-5, RNA in situ) PMID:19732764; (Pharyngula:Prim-5, RNA in situ) PMID:25528982
- tfap2b (transcription factor AP-2 beta): (Pharyngula:Prim-5, RNA in situ) PMID:15944192
- crhb (corticotropin releasing hormone b): (Hatching:Long-pec, RNA in situ) PMID:17912740; (Pharyngula:Prim-25, RNA in situ) PMID:17912740; 1 more
- pdzrn3b (PDZ domain containing RING finger 3b): (Segmentation:14-19 somites, RNA in situ) PMID:22609016; (Pharyngula:Prim-5, RNA in situ) PMID:22252497
- klf8 (KLF transcription factor 8): (Pharyngula:Prim-5, RNA in situ) PMID:25528982
- irx4b (iroquois homeobox 4b): (Segmentation:14-19 somites, RNA in situ) PMID:16217788
- epha4a (eph receptor A4a): (Pharyngula:Prim-15, RNA in situ) PMID:17670791; (Pharyngula:Prim-15, RNA in situ) PMID:9007238; 13 more
- btg2 (BTG anti-proliferation factor 2): (Pharyngula:Prim-5, RNA in situ); (Segmentation:14-19 somites, RNA in situ); 2 more
- sb:cb81 (sb:cb81): (Segmentation:14-19 somites, RNA in situ)
- smad1 (SMAD family member 1): (Segmentation:14-19 somites, RNA in situ) PMID:10590480; (Pharyngula:Prim-25, RNA in situ) PMID:10590480
- nr2f1a (nuclear receptor subfamily 2, group F, member 1a): (Segmentation:14-19 somites, RNA in situ) PMID:22836912
- nr4a3 (nuclear receptor subfamily 4, group A, member 3): (Larval:Protruding-mouth, RNA in situ) PMID:18822380
- htr1ab (5-hydroxytryptamine receptor 1A b): (Larval:Protruding-mouth, RNA in situ) PMID:18839395
- gja1b (gap junction protein alpha 1b): (Larval:Day 5, RNA in situ) PMID:15895415
- nr2f1b (nuclear receptor subfamily 2, group F, member 1b): (Segmentation:14-19 somites, RNA in situ) PMID:22836912; (Pharyngula:Prim-5, RNA in situ) PMID:22836912; 1 more
- esrrga (estrogen related receptor gamma a): (Pharyngula:Prim-25, RNA in situ) PMID:15876195
- lzic (leucine zipper and CTNNBIP1 domain containing): (Pharyngula:Prim-5, RNA in situ) PMID:15932753
- sfrp1a (secreted frizzled-related protein 1a): (Segmentation:10-13 somites, RNA in situ) PMID:16545988; (Segmentation:20-25 somites, RNA in situ) PMID:16545988; 1 more
- gbx2 (gastrulation brain homeobox 2): (Segmentation:10-13 somites, RNA in situ) PMID:15680360; (Pharyngula:Prim-5, RNA in situ) PMID:17067785
- sulf2a (sulfatase 2a): (Pharyngula:Prim-5, RNA in situ) PMID:20981828; (Segmentation:14-19 somites, RNA in situ) PMID:20981828
- auts2b (activator of transcription and developmental regulator AUTS2 b): (Segmentation:10-13 somites, RNA in situ) PMID:28626003
- cxcl12a (C-X-C motif chemokine ligand 12a): (Segmentation:10-13 somites, RNA in situ) PMID:16129396; (Segmentation:14-19 somites, RNA in situ) PMID:16129396
- irx1b (iroquois homeobox 1b): (Segmentation:20-25 somites, RNA in situ) PMID:16611693
- irx3b (iroquois homeobox 3b): (Segmentation:14-19 somites, RNA in situ) PMID:16217788
- pou3f2a (POU class 3 homeobox 2a): (Pharyngula:Prim-5, RNA in situ) PMID:26833329
- jag1a (jagged canonical Notch ligand 1a): (Hatching:Long-pec, RNA in situ) PMID:15830385
- cyp26b1 (cytochrome P450 family 26 subfamily B member 1): (Pharyngula:Prim-25, RNA in situ) PMID:17616924
- vgll4b (vestigial-like family member 4b): (Hatching:Long-pec, RNA in situ) PMID:29454044
- irx1a (iroquois homeobox 1a): (Segmentation:20-25 somites, RNA in situ) PMID:16217788; (Segmentation:10-13 somites, RNA in situ) PMID:16217788; 2 more
- atoh1a (atonal bHLH transcription factor 1a): (Hatching:Long-pec, RNA in situ) PMID:23361036; (Hatching:Long-pec, RNA in situ) PMID:29548943
- otpb (orthopedia homeobox b): (Segmentation:20-25 somites, RNA in situ) PMID:17074092

Further genes annotated to more specific terms (20):
sb:cb101, rap1b, adamts9, myh14, smoc2, wnt3, pcdh19, rfx2, atp1b3a, sost, sema3aa, atoh8, evx1, dag1, neo1a, crestin, large2, wnt1, pou3f3b, nr4a2b

Structure: rhombomere 1
Anteriormost hindbrain segment or neuromere.
Identifier: ZFA:0001031
Synonyms: r1
Parent terms: is a rhombomere
Child terms with annotated genes: floor plate rhombomere 1 (5); upper rhombic lip (18)
